RNA polymerase II, holoenzyme
Dictyostelium discoideum, Gene Ontology annotations

A nuclear DNA-directed RNA polymerase complex containing an RNA polymerase II core enzyme as well as additional proteins and transcription factor complexes, that are capable of promoter recognition and transcription initiation from an RNA polymerase II promoter in vivo. These additional components may include general transcription factor complexes TFIIA, TFIID, TFIIE, TFIIF, or TFIIH, as well as Mediator, SWI/SNF, GCN5, or SRBs and confer the ability to recognize promoters.

Identifier: GO:0016591
Synonyms: DNA-directed RNA polymerase II, holoenzyme
Parent terms: is a nuclear DNA-directed RNA polymerase complex
Child terms with annotated genes: RNA polymerase II, core complex (12); transcription factor TFIID complex (13); transcription factor TFIIA complex (3); transcription factor TFIIE complex (3); transcription factor TFIIF complex (2); transcription factor TFIIH holo complex (11); Cdc73/Paf1 complex (6)
Aspect: cellular component
Evidence codes: ISS sequence or structural similarity

Genes annotated directly (1):
- rpb7 (DNA-directed RNA polymerase II subunit 7): part of, ISS PMID:14704357

Further genes annotated to more specific terms (48):
cdc73, cdk7, ctr9, cycH, DDB_G0268982, DDB_G0277685, DDB_G0279179, DDB_G0280913, DDB_G0285493, DDB_G0286523, gtf2a1, gtf2a2, gtf2e1-1, gtf2e1-2, gtf2e2, gtf2f1, gtf2f2, gtf2h1, gtf2h2, gtf2h3, gtf2h4, gtf2h5, leo1, mnat1, paf1,
repB, repD, rpb1, rpb10, rpb11, rpb12, rpb2, rpb3, rpb4, rpb5, rpb6, rpb8, rpb9, taf1, taf11, taf12, taf13, taf2, taf5, taf6, taf7, taf9, wdr61
